tympanosclerosis
Homo sapiens, Rat Genome Database disease ontology annotations

The formation of dense connective tissue in the TYMPANIC MEMBRANE that does not necessarily cause or lead to loss of hearing.

Identifier: DOID:1214
Synonyms: intratympanic tympanosclerosis; myringoscleroses; myringosclerosis; tympanic calcification; tympanoscleroses
Parent terms: is a auditory system disease; is a tympanic membrane disease
Evidence codes: IAGP association of genotype and phenotype; IEP expression pattern; ISS sequence or structural similarity

Genes annotated directly (3):
- TLR4 (toll like receptor 4): IAGP PMID:19398177
- CAT (catalase): IEP PMID:14710000
- ENPP1 (ectonucleotide pyrophosphatase/phosphodiesterase 1): ISS from MouseDO
